Pilomatrixoma
Homo sapiens, Enrichr library Rare Diseases AutoRIF Gene Lists

Set type: genes associated with a disease
Resource: https://amp.pharm.mssm.edu/geneshot/

Genes (101):
ABO, ACR, AGA, AMT, APC, BAD, BAX, BCL2, BMP2, BMP4, BOLL, BRAF, CASP3, CCND1, CCND2, CCND3, CD34, CD44, CD68, CDKN1B, CDKN2A, CDX2, CEACAM5, COL1A1, COL2A1,
CREBBP, CSE1L, CTNNB1, CXCR1, CXCR2, DACT2, DICER1, DMPK, DONSON, DROSHA, EGFR, ERAS, ERBB4, FAP, FAS, FES, FHL2, HOXC13, HP, IDE, IGF2BP3, IMP3, INHA, ITCH, KIN,
KIT, KRT3, KRT5, KY, LAT, LEF1, LGR5, LGR6, LRIG1, MARCO, MKI67, MLANA, MYC, NF1, NMU, NODAL, NRAS, NSD1, NTM, OVOL1, OVOL2, PALM, PCNA, PDF, PDPN,
PMS2, POLD1, POLE, POR, PTCH1, S100A2, S100A3, S100A6, SATB2, SCD, SDC1, SLC2A1, SMAD4, SOX10, SOX9, SPP1, SRY, TAFAZZIN, TG, TGFB1, TNF, TNN, TP53, TTF1, WWTR1,
YAP1
